# Biliary stricture

Organism: Homo sapiens
Source: Enrichr library DisGeNET
Set type: genes associated with a disease
Resource: https://www.disgenet.org

Genes (16):
- CDKN2A (cyclin dependent kinase inhibitor 2A)
- HOXB7 (homeobox B7)
- SMAD7 (SMAD family member 7)
- LEF1 (lymphoid enhancer binding factor 1)
- TP53 (tumor protein p53)
- IL10 (interleukin 10)
- MMP2 (matrix metallopeptidase 2)
- KRAS (KRas proto-oncogene, GTPase)
- SMAD4 (SMAD family member 4)
- IFNG (interferon gamma)
- NEK2 (NIMA related kinase 2)
- TGFB1 (transforming growth factor beta 1)
- CCR5 (C-C motif chemokine receptor 5)
- FOXM1 (forkhead box M1)
- KIF2C (kinesin family member 2C)
- IGF2BP3 (insulin like growth factor 2 mRNA binding protein 3)
